Organism: Bos taurus
Source: Gene Ontology annotations
Aspect: biological process
Evidence codes: IDA direct assay

Genes annotated directly (2):
- IL12A (interleukin 12A): involved in, IDA PMID:12133628
- IL12B (interleukin 12B): involved in, IDA PMID:12133628

GO term: type II interferon production
The appearance of interferon-gamma due to biosynthesis or secretion following a cellular stimulus, resulting in an increase in its intracellular or extracellular levels. Interferon-gamma is also known as type II interferon.
Identifier: GO:0032609
Synonyms: IFNG production; interferon-gamma production; type II IFN production
Parent terms: is a cytokine production
